GO term: positive regulation of natural killer cell degranulation
Species: Bos taurus
Database: Gene Ontology annotations
Description: Any process that activates or increases the frequency, rate or extent of natural killer cell degranulation.
Identifier: GO:0043323
Synonyms: positive regulation of natural killer cell granule exocytosis; positive regulation of NK cell degranulation; positive regulation of NK cell granule exocytosis; up regulation of natural killer cell degranulation; up-regulation of natural killer cell degranulation; upregulation of natural killer cell degranulation
Parent terms: is a positive regulation of leukocyte degranulation; is a regulation of natural killer cell degranulation; is a positive regulation of natural killer cell mediated cytotoxicity
Regulates: positively regulates natural killer cell degranulation
Aspect: biological process
Evidence codes: IEA electronic annotation

Genes annotated directly (2):
- AP1G1 (adaptor related protein complex 1 subunit gamma 1): involved in, IEA
- LAMP1 (lysosomal associated membrane protein 1): involved in, IEA
